Organism: Homo sapiens
Source: Harmonizome dataset PFOCR Pathway Figure Associations 2024
Set type: pathway
Association: protein-pathway associations extracted from figures in published literature
Measurement: association by literature curation

Genes (58):
ACVRL1, ADAMTS20, ADGRA1, ALDOA, APOB, BAG3, BSND, CA11, CCND2, CCND3, CDK4, CDKN1A, CHAF1B, COPS6, CRYGC, CXCL1, DCX, DLG2, EBP, EGR2, F3, FAS, GAL, H1-1, H2BC8,
HADH, HP, HTATIP2, JUNB, KRAS, LEF1, MBD4, MCL1, MCM10, MDK, MRGPRD, MYDGF, NGF, NIN, OSR1, PARP3, PAX7, PCDHA2, PERP, POU4F1, PRMT6, RAB43, RARB, SESN2, SLC16A11,
SLC4A10, TASOR, TMOD2, TMX1, TNFRSF10D, UBR2, USP13, VEGFA

Set: PMC10222578__F5
Networks of interactions between the genes affected by the production of sfRNA in ZIKV infection of human brain organoids (Pathway Figure Optical Character Recognition, )
Study: PMC10222578
Link: https://pfocr.wikipathways.org/figures/PMC10222578__F5.html
